regulation of mitochondrion organization
Caenorhabditis elegans, Gene Ontology annotations

Any process that modulates the frequency, rate or extent of a process involved in the formation, arrangement of constituent parts, or disassembly of a mitochondrion.

Identifier: GO:0010821
Synonyms: regulation of mitochondrion organisation
Parent terms: is a regulation of organelle organization
Regulates: regulates mitochondrion organization
Child terms with annotated genes: regulation of mitochondrial fusion (2); regulation of mitochondrial fission (6); positive regulation of mitochondrial DNA metabolic process (1)
Aspect: biological process
Evidence codes: IBA biological aspect of ancestor; IEA electronic annotation

Genes annotated directly (2):
- pde-2 (putative 3',5'-cyclic phosphodiesterase pde-2): involved in, IBA
- ymel-1 (ATP-dependent zinc metalloprotease YME1 homolog): involved in, IEA

Further genes annotated to more specific terms (9):
F11C1.7, mtss-1, exc-14, pink-1, mff-1, mtp-18, pgam-5, ced-9, mff-2
